# neurotransmitter biosynthetic process (GO:0042136)

Organism: Caenorhabditis elegans
Source: WormEnrichr library GO Biological Process AutoRIF Predicted zscore
Set type: genes predicted for the term from their co-expression with genes already linked to it

Genes (200):
aat-5, abts-3, aex-3, aexr-3, amt-3, arcp-1, arrd-17, arrd-6, atln-2, bug-1, C03H5.6, C26D10.6, C29H12.6, cab-1, cah-2, cah-6, cal-4, camt-1, ccb-1, cdka-1, cest-19, cha-1, ckr-2, clh-2, clip-1,
cmk-1, cpna-5, daf-37, daf-5, dgk-1, dgk-3, dgk-5, DH11.5, dmsr-1, dmsr-8, dop-1, dop-2, dop-5, dyc-1, dyn-1, eat-4, egl-19, egl-2, egl-21, egl-8, exp-2, F10E7.9, F19C6.3, F20D6.8, F21D12.3,
F28E10.1, F32B5.7, F54C9.7, F54E4.3, F54G2.1, flp-1, flp-18, flp-9, fmil-1, frm-3, frm-8, gar-1, gar-2, gbb-1, gbb-2, glb-24, glb-25, glc-3, glr-5, gpa-7, gpcp-1, H01G02.3, H10E21.5, hif-1, ida-1,
ilcr-1, inx-1, jip-1, jnk-1, jph-1, K05F1.6, kcc-2, kcnl-1, kcnl-2, kin-1, kin-2, kin-29, klp-4, kvs-3, lec-3, lev-10, lgc-39, lgc-56, lge-1, lim-9, lin-14, M03C11.1, madd-4, marc-5, mec-1,
mfsd-6, mgl-3, mpz-1, nca-2, ncx-4, nep-11, nep-21, nep-26, nhr-1, nlp-13, nlp-14, nlp-18, nlp-8, npr-2, npr-3, npr-7, nrsn-1, nrx-1, nssp-60, nssp-70, olrn-1, pde-1, pde-3, pde-4, pdf-1,
pdfr-1, pghm-1, pitp-1, plc-1, pll-1, prhg-1, ptl-1, qui-1, rab-3, rbf-1, rgs-6, rhgf-1, rimb-1, rpy-1, sad-1, saeg-1, sbt-1, seb-3, shk-1, shl-1, sipa-1, slo-1, slo-2, sng-1, snt-1,
snt-3, snt-4, sol-1, srsy-2, ssr-2, sue-1, sul-2, syd-1, T12A7.2, T13H5.1, T28D6.4, T28D6.5, tag-180, tax-6, tbc-16, tbc-8, tom-1, tpa-1, trk-1, trp-2, twk-17, twk-2, tyra-3, ubc-17, unc-1,
unc-10, unc-103, unc-104, unc-13, unc-14, unc-18, unc-2, unc-25, unc-36, unc-41, unc-43, unc-58, unc-64, unc-7, unc-73, unc-77, unc-79, unc-80, unc-9, VM106R.1, W05H12.1, Y54G2A.26, ZC581.9, zig-5, ZK265.7
